Organism: Caenorhabditis elegans
Source: Gene Ontology annotations
Aspect: molecular function
Evidence codes: IBA biological aspect of ancestor; IEA electronic annotation

Genes annotated directly (1):
- algn-3 (dolichyl-P-Man:Man5GlcNAc2-PP-dolichol alpha-1,3-mannosyltransferase): enables, IEA; IBA

GO term: dol-P-Man:Man(5)GlcNAc(2)-PP-Dol alpha-1,3-mannosyltransferase activity
Catalysis of the reaction: an alpha-D-Man-(1->2)-alpha-D-Man-(1->2)-alpha-D-Man-(1->3)-[alpha-D-Man-(1->6)]-beta-D-Man-(1->4)-beta-D-GlcNAc-(1->4)-alpha-D-GlcNAc-diphospho-di-trans,poly-cis-dolichol + a di-trans,poly-cis-dolichyl beta-D-mannosyl phosphate = an alpha-D-Man-(1->2)-alpha-D-Man-(1->2)-alpha-D-Man-(1->3)-[alpha-D-Man-(1->3)-alpha-D-Man-(1->6)]-beta-D-Man-(1->4)-beta-D-GlcNAc-(1->4)-alpha-D-GlcNAc-diphospho-di-trans,poly-cis-dolichol + a di-trans,poly-cis-dolichyl phosphate + H+.
Identifier: GO:0052925
Parent terms: is a alpha-1,3-mannosyltransferase activity; is a GlcNAc(2)-PP-Dol mannosyltransferase activity
